Aspergillus oryzae RIB40: curated Gene Ontology annotations (part 1 of 2)
Source: UniProt-GOA
Evidence codes: EXP inferred from experiment; IC inferred by curator; IDA direct assay; IEP expression pattern; IGC genomic context; IGI genetic interaction; IMP mutant phenotype; IPI physical interaction; ISA sequence alignment; ISS sequence or structural similarity; NAS non-traceable author statement; ND no data; TAS traceable author statement

(2R)-2-hydroxyacid dehydrogenase (NADP+) activity (molecular function, GO:0050578)
- AO090023000577 (2-hydroxyacid dehydrogenase A): enables, EXP PMID:26615399
- morA (4-methyl-2-oxopentanoate reductase A): enables, EXP PMID:26615399

(3R)-hydroxyacyl-[acyl-carrier-protein] dehydratase activity (molecular function, GO:0019171)
- oryfasB (Fatty acid synthase subunit beta): enables, ISS

1,4-alpha-glucan branching enzyme activity (molecular function, GO:0003844)
- gbeA (1,4-alpha-glucan-branching enzyme): enables, ISS

15-cis-phytoene synthase activity (molecular function, GO:0046905)
- AO090020000159 (Bifunctional lycopene cyclase/phytoene synthase): enables, ISS

3'-5' DNA helicase activity (molecular function, GO:0043138)
- mph1 (ATP-dependent DNA helicase mph1): enables, ISS

3-oxoacyl-[acyl-carrier-protein] reductase (NADPH) activity (molecular function, GO:0004316)
- oryfasA (Fatty acid synthase subunit alpha): enables, ISS

3-oxoacyl-[acyl-carrier-protein] synthase activity (molecular function, GO:0004315)
- oryfasA: enables, ISS

5'-3' DNA helicase activity (molecular function, GO:0043139)
- chl1 (ATP-dependent DNA helicase chl1): enables, ISS

ATP binding (molecular function, GO:0005524)
- cdc123 (Translation initiation factor eIF2 assembly protein): enables, ISS

ATP hydrolysis activity (molecular function, GO:0016887)
- ino80 (Chromatin-remodeling ATPase INO80): enables, ISS
- spb4 (ATP-dependent rRNA helicase spb4): enables, ISS
- chl1: enables, ISS
- mph1: enables, ISS
- act1 (Actin): enables, ISS
- rrp3 (ATP-dependent rRNA helicase rrp3): enables, ISS

D-xylulose reductase activity (molecular function, GO:0046526)
- xdhA (D-xylulose reductase A): enables, IDA PMID:16233653

DNA ligase (ATP) activity (molecular function, GO:0003910)
- lig4 (DNA ligase 4): enables, ISS

GMP synthase (glutamine-hydrolyzing) activity (molecular function, GO:0003922)
- gua1 (GMP synthase [glutamine-hydrolyzing]): enables, ISS

L-histidine N(alpha)-methyltransferase activity (molecular function, GO:0052706)
- egt1 (Ergothioneine biosynthesis protein A): enables, ISS

N,N-dimethylaniline monooxygenase activity (molecular function, GO:0004499)
- dffA (L-ornithine N(5)-monooxygenase): enables, IMP PMID:16233371

NADH dehydrogenase activity (molecular function, GO:0003954)
- cbr1 (NADH-cytochrome b5 reductase 1): enables, ISS

NADPH-hemoprotein reductase activity (molecular function, GO:0003958)
- CYP505A3 (Bifunctional cytochrome P450/NADPH--P450 reductase): enables, ISS

RNA binding (molecular function, GO:0003723)
- set1 (Histone-lysine N-methyltransferase, H3 lysine-4 specific): enables, ISS

S-(hydroxymethyl)glutathione dehydrogenase (NAD+) activity (molecular function, GO:0106322)
- FDH1 (S-(hydroxymethyl)glutathione dehydrogenase): enables, ISS

S-(hydroxymethyl)glutathione dehydrogenase (NADP+) activity (molecular function, GO:0106321)
- FDH1: enables, ISS

S-nitrosoglutathione reductase (NADH) activity (molecular function, GO:0080007)
- FDH1: enables, ISS

[acyl-carrier-protein] S-acetyltransferase activity (molecular function, GO:0004313)
- oryfasB: enables, ISS

acetate-CoA ligase (ADP-forming) activity (molecular function, GO:0043758)
- ppsA (Acyl-CoA ligase ppsA): enables, EXP PMID:32885554

acetylxylan esterase activity (molecular function, GO:0046555)
- axeA (Acetylxylan esterase A): enables, IDA PMID:16129506

alcohol dehydrogenase (NAD+) activity (molecular function, GO:0004022)
- FDH1: enables, ISS

alpha-1,4-glucosidase activity (molecular function, GO:0004558)
- agdA (Alpha-glucosidase): enables, IMP PMID:7549103

alpha-L-arabinofuranosidase activity (molecular function, GO:0046556)
- abfB (Alpha-L-arabinofuranosidase B): enables, IDA PMID:16233386
- abfA (Probable alpha-L-arabinofuranosidase A): enables, ISS

alpha-amylase activity (molecular function, GO:0004556)
- amy1 (Alpha-amylase A type-1/2): enables, IGI with AspGD:ASPL0000325524, AspGD:ASPL0000350597 PMID:22878189; enables, IGI with AspGD:ASPL0000331558, AspGD:ASPL0000350597 PMID:22878189
- amy3 (Alpha-amylase A type-3): enables, IGI with AspGD:ASPL0000325524, AspGD:ASPL0000331558 PMID:22878189

aminopeptidase activity (molecular function, GO:0004177)
- AO090011000940 (Leucine aminopeptidase 2): enables, ISS
- AO090010000375 (Beta-lactamase-related domain-containing protein): enables, IDA PMID:22005737
- lapA (Leucine aminopeptidase A): enables, IDA PMID:20803144; enables, IDA PMID:1368691
- AO090138000075 (Peptidase S58 DmpA): enables, IDA PMID:23821291

arabinogalactan endo-1,4-beta-galactosidase activity (molecular function, GO:0031218)
- galA (Probable arabinogalactan endo-beta-1,4-galactanase A): enables, ISS

arylacetonitrilase activity (molecular function, GO:0047428)
- AO090020000385 (Arylacetonitrilase): enables, EXP PMID:23475593

beta-N-acetylglucosaminidase activity (molecular function, GO:0016231)
- AO090005000639 (Beta-hexosaminidase): enables, IDA PMID:12723619

beta-cyclopiazonate dehydrogenase activity (molecular function, GO:0050448)
- cpaO (Beta-cyclopiazonate dehydrogenase): enables, NAS PMID:21608094

beta-galactosidase activity (molecular function, GO:0004565)
- lacA (Beta-galactosidase A): enables, IDA PMID:23688418

beta-glucosidase activity (molecular function, GO:0008422)
- AO090038000425 (Probable beta-glucosidase G): enables, IDA PMID:26320404
- AO090003001511 (beta-glucosidase): enables, IDA PMID:18340445; enables, IDA PMID:25936960
- AO090103000127 (beta-glucosidase): enables, IDA PMID:25936960
- bglF (Probable beta-glucosidase F): enables, IDA PMID:18340445
- bglG (Probable beta-glucosidase G): enables, IDA PMID:25936960

carbamoyl-phosphate synthase (glutamine-hydrolyzing) activity (molecular function, GO:0004088)
- cpa1 (Carbamoyl phosphate synthase arginine-specific small chain): enables, ISS

carbohydrate binding (molecular function, GO:0030246)
- AO090009000313 (Calnexin): enables, IDA PMID:17986781

carboxylic ester hydrolase activity (molecular function, GO:0052689)
- AO090023000615 (Carboxylic ester hydrolase): enables, IDA PMID:20728445

catalase activity (molecular function, GO:0004096)
- catB (Catalase B): enables, IMP PMID:16233832
- AO090701000158 (Catalase): enables, IMP PMID:16233832

catechol oxidase activity (molecular function, GO:0004097)
- AO090001000383 (Tyrosinase copper-binding domain-containing protein): enables, IDA PMID:24043469

cutinase activity (molecular function, GO:0050525)
- AO090011000665 (Probable cutinase 2): enables, ISS
- AO090011000113 (Probable cutinase 3): enables, ISS
- cutL1 (Cutinase 1): enables, TAS PMID:7705606; enables, IDA PMID:15968570; enables, IDA PMID:19810726

cysteine-type deubiquitinase activity (molecular function, GO:0004843)
- creB (Probable ubiquitin carboxyl-terminal hydrolase creB): enables, ISS

cytochrome-b5 reductase activity, acting on NAD(P)H (molecular function, GO:0004128)
- cbr1: enables, ISS

cytochrome-b5 reductase activity, acting on NADH (molecular function, GO:0090524)
- cbr1: enables, ISS

diaminohydroxyphosphoribosylaminopyrimidine deaminase activity (molecular function, GO:0008835)
- rib2 (Diaminohydroxyphosphoribosylamino-pyrimidine deaminase): enables, IDA PMID:34258004

dipeptidyl-peptidase activity (molecular function, GO:0008239)
- dpp4 (Dipeptidyl peptidase 4): enables, IDA PMID:9835566; enables, IMP PMID:9835566

dol-P-Man:Man(5)GlcNAc(2)-PP-Dol alpha-1,3-mannosyltransferase activity (molecular function, GO:0052925)
- alg3 (Dol-P-Man:Man(5)GlcNAc(2)-PP-Dol alpha-1,3-mannosyltransferase): enables, ISS

dolichyl pyrophosphate Glc1Man9GlcNAc2 alpha-1,3-glucosyltransferase activity (molecular function, GO:0042283)
- alg8 (Dolichyl pyrophosphate Glc1Man9GlcNAc2 alpha-1,3-glucosyltransferase): enables, ISS

endo-1,4-beta-xylanase activity (molecular function, GO:0031176)
- xlnB (Probable endo-1,4-beta-xylanase B): enables, ISS
- xynF1 (Endo-1,4-beta-xylanase F1): enables, IDA PMID:10586505
- xlnA (Endo-1,4-beta-xylanase A): enables, IDA PMID:11210150
- xynF3 (Endo-1,4-beta-xylanase F3): enables, IDA PMID:11999400

endonuclease activity (molecular function, GO:0004519)
- nucS (Nuclease S1): enables, IDA PMID:28036383

enoyl-[acyl-carrier-protein] reductase (NADH) activity (molecular function, GO:0004318)
- oryfasB: enables, ISS

epoxide hydrolase activity (molecular function, GO:0004301)
- AO090011000940: enables, ISS

fatty-acyl-CoA synthase activity (molecular function, GO:0004321)
- oryfasB: enables, ISS

ferric-chelate reductase (NADPH) activity (molecular function, GO:0052851)
- kap2 (Probable cell surface ferric reductase kap2): enables, ISS

feruloyl esterase activity (molecular function, GO:0030600)
- faeB-1 (Probable feruloyl esterase B-1): enables, IDA PMID:19242690; enables, ISS
- faeB-2 (Probable feruloyl esterase B-2): enables, IDA PMID:19242690; enables, ISS

flavin-dependent halogenase activity (molecular function, GO:0140907)
- aclH (Flavin-dependent halogenase aclH): enables, IDA PMID:25302411

flavin-dependent sulfhydryl oxidase activity (molecular function, GO:0016971)
- AO090020000257 (FAD/NAD(P)-binding domain-containing protein): enables, IDA PMID:21327412
- AO090102000564 (FAD/NAD(P)-binding domain-containing protein): enables, IDA PMID:20727152

fructosyl-amino acid oxidase activity (molecular function, GO:0051700)
- AO090023000307 (FAD dependent oxidoreductase domain-containing protein): enables, IDA PMID:15466528
- AO090011000473 (FAD dependent oxidoreductase domain-containing protein): enables, IDA PMID:15466528

fucose binding (molecular function, GO:0042806)
- fleA (Fucose-specific lectin): enables, IDA PMID:21892597

galactose binding (molecular function, GO:0005534)
- lacA: enables, IDA PMID:23688418

galacturan 1,4-alpha-galacturonidase activity (molecular function, GO:0047911)
- pgaI (Endopolygalacturonase I): enables, IDA PMID:9720204
- pgaB (Endopolygalacturonase B): enables, IDA PMID:9720204

gamma-glutamylcyclotransferase activity (molecular function, GO:0003839)
- aclK (Gamma-glutamyl cyclotransferase aclK): enables, ISS

glucan 1,4-alpha-glucosidase activity (molecular function, GO:0004339)
- AO090003000321 (glucan 1,4-alpha-glucosidase): enables, IDA PMID:9511753
- glaA (Glucoamylase): enables, IMP PMID:1761224

glucan exo-1,3-beta-glucosidase activity (molecular function, GO:0004338)
- exgD (Probable glucan 1,3-beta-glucosidase D): enables, ISS
- exgA (Glucan 1,3-beta-glucosidase A): enables, ISS

glucose-6-phosphate 1-epimerase activity (molecular function, GO:0047938)
- pgiA (Glucose-6-phosphate isomerase): enables, ISS

glucose-6-phosphate isomerase activity (molecular function, GO:0004347)
- pgiA: enables, ISS

glucosyltransferase activity (molecular function, GO:0046527)
- agdA: enables, IDA PMID:21253902

glutamate decarboxylase activity (molecular function, GO:0004351)
- AO090103000342 (Glutamate decarboxylase): enables, IDA PMID:12596854

glutaminase activity (molecular function, GO:0004359)
- cpa1: enables, ISS
- gtaA (Glutaminase A): enables, EXP PMID:10952006

glutathione transferase activity (molecular function, GO:0004364)
- aclG (Glutathione S-transferase aclG): enables, ISS

glyceraldehyde-3-phosphate dehydrogenase (NAD+) (phosphorylating) activity (molecular function, GO:0004365)
- hepG (Glyceraldehyde-3-phosphate dehydrogenase B): enables, EXP PMID:30466366

hercynylcysteine sulfoxide lyase activity (ergothioneine-forming) (molecular function, GO:1990411)
- egt2 (Hercynylcysteine sulfoxide lyase): enables, ISS

hercynylcysteine sulfoxide synthase activity (molecular function, GO:0061686)
- egt1: enables, ISS

histone H3K4 methyltransferase activity (molecular function, GO:0042800)
- cclA (COMPASS component cclA): contributes to, IMP PMID:26126743

histone H3K4 trimethyltransferase activity (molecular function, GO:0140999)
- set1: enables, ISS

histone acetyltransferase activity (molecular function, GO:0004402)
- esa1 (Histone acetyltransferase ESA1): enables, ISS

identical protein binding (molecular function, GO:0042802)
- AO090010000582 (Carbonic anhydrase): enables, IPI with UniProtKB:Q2TWF5 PMID:21377464

indoleamine 2,3-dioxygenase activity (molecular function, GO:0033754)
- AO090020000618 (Indoleamine 2,3-dioxygenase): enables, IDA PMID:21170645; enables, IDA PMID:22564706
- AO090003001248 (Indoleamine 2,3-dioxygenase): enables, IDA PMID:21170645; enables, IDA PMID:22564706

inositol hexakisphosphate 3-phosphatase activity (molecular function, GO:0016158)
- phyA (Phytase A): enables, EXP PMID:36763800

iron-sulfur cluster binding (molecular function, GO:0051536)
- nar1 (Cytosolic Fe-S cluster assembly factor nar1): enables, ISS

lipase activity (molecular function, GO:0016298)
- AO090003001507 (Cutinase): enables, IDA PMID:20499230

lycopene beta cyclase activity (molecular function, GO:0045436)
- AO090020000159: enables, ISS

mRNA dihydrouridine synthase activity (molecular function, GO:0106414)
- dus3 (tRNA-dihydrouridine(47) synthase [NAD(P)(+)]): enables, ISS

magnesium ion binding (molecular function, GO:0000287)
- cdc123: enables, ISS

mannosyl-oligosaccharide 1,2-alpha-mannosidase activity (molecular function, GO:0004571)
- mns1B (Mannosyl-oligosaccharide alpha-1,2-mannosidase 1B): enables, ISS
- AO090003000057 (alpha-1,2-Mannosidase): enables, IMP PMID:22169093

metallocarboxypeptidase activity (molecular function, GO:0004181)
- ecm14 (Inactive metallocarboxypeptidase ecm14): NOT enables, ISS

microtubule binding (molecular function, GO:0008017)
- ndc80 (Probable kinetochore protein ndc80): enables, ISS
- nuf2 (Probable kinetochore protein nuf2): enables, ISS

molybdopterin synthase activity (molecular function, GO:0030366)
- cnxH (Molybdopterin synthase catalytic subunit): contributes to, ISS

monoacylglycerol lipase activity (molecular function, GO:0047372)
- AO090701000644 (feruloyl esterase): enables, TAS PMID:8807803

naringenin-chalcone synthase activity (molecular function, GO:0016210)
- csyB (Acylalkylpyrone synthase csyB): enables, ISA PMID:15845386
- AO090038000488 (Chalcone/stilbene synthase N-terminal domain-containing protein): enables, ISA PMID:15845386

nitric oxide dioxygenase [NAD(P)H] activity (molecular function, GO:0008941)
- AO090011000202 (nitric oxide dioxygenase): enables, IDA PMID:19351585
- AO090012000171 (Flavohemoprotein): enables, IDA PMID:19351585

nitrilase activity (molecular function, GO:0000257)
- AO090020000385: enables, EXP PMID:23475593

nuclease activity (molecular function, GO:0004518)
- nucS: enables, IDA PMID:8597544

ornithine N5-monooxygenase activity (molecular function, GO:0031172)
- dffA: enables, EXP PMID:16233371

oxidoreductase activity (molecular function, GO:0016491)
- AO090005000219 (Cytochrome P450): enables, IDA PMID:21378053

oxidoreductase activity, acting on paired donors, with incorporation or reduction of molecular oxygen, reduced flavin or flavoprotein as one donor, and incorporation of one atom of oxygen (molecular function, GO:0016712)
- CYP505A3: enables, ISS

pectate lyase activity (molecular function, GO:0030570)
- plyA (Probable pectate lyase A): enables, ISS

pectin lyase activity (molecular function, GO:0047490)
- pel2 (Pectin lyase 2): enables, IDA PMID:16233008
- pel1 (Pectin lyase 1): enables, IDA PMID:11272833
- pelC (Probable pectin lyase C): enables, ISS
- pelF (Probable pectin lyase F): enables, ISS
- pelA (Probable pectin lyase A): enables, ISS

peptide 2-hydroxyisobutyryltransferase activity (molecular function, GO:0106226)
- esa1: enables, ISS

peptide crotonyltransferase activity (molecular function, GO:0140064)
- esa1: enables, ISS

peptidyl-prolyl cis-trans isomerase activity (molecular function, GO:0003755)
- fpr4 (FK506-binding protein 4): enables, ISS

phosphatase activity (molecular function, GO:0016791)
- ppt1 (Serine/threonine-protein phosphatase T): enables, IDA PMID:17475320

phosphoglucomutase activity (molecular function, GO:0004614)
- pgmA (Phosphoglucomutase): enables, ISS

phosphoglycerate kinase activity (molecular function, GO:0004618)
- pgkA (Phosphoglycerate kinase): enables, ISS

polygalacturonase activity (molecular function, GO:0004650)
- pgxB (Probable exopolygalacturonase B): enables, ISS
- pgaI: enables, IDA PMID:24299753; enables, IDA PMID:9720204
- pgaD (Probable endopolygalacturonase D): enables, ISS
- pgaB: enables, IDA PMID:9720204
- pgxC (Probable exopolygalacturonase C): enables, ISS

polynucleotide 5'-hydroxyl-kinase activity (molecular function, GO:0051731)
- grc3 (Polynucleotide 5'-hydroxyl-kinase grc3): enables, ISS

primary methylamine oxidase activity (molecular function, GO:0008131)
- AO090701000490 (Amine oxidase): enables, IDA PMID:16233720

propionate-CoA ligase activity (molecular function, GO:0050218)
- ppsA: enables, EXP PMID:32885554

protein folding chaperone (molecular function, GO:0044183)
- cdc123: enables, ISS

protein serine kinase activity (molecular function, GO:0106310)
- bud32 (EKC/KEOPS complex subunit bud32): enables, ISS
- atg1 (Serine/threonine-protein kinase atg1): enables, ISS

protein-lysine-acetyltransferase activity (molecular function, GO:0061733)
- hat1 (Histone acetyltransferase type B catalytic subunit): enables, ISS
- esa1: enables, ISS

racemase and epimerase activity, acting on carbohydrates and derivatives (molecular function, GO:0016857)
- pgiA: enables, ISS

rhamnogalacturonan alpha-L-rhamnopyranosyl-(1->4)-alpha-D-galactopyranosyluronide lyase activity (molecular function, GO:0046576)
- rhgB (Probable rhamnogalacturonase B): enables, ISS
- rhgA (Probable rhamnogalacturonase A): enables, ISS

riboflavin reductase (NADPH) activity (molecular function, GO:0042602)
- AO090011000202: enables, IDA PMID:20211603
- AO090012000171: enables, IDA PMID:20211603

sequence-specific DNA binding (molecular function, GO:0043565)
- AO090003001208 (Zn(2)-C6 fungal-type domain-containing protein): enables, IDA PMID:10628849

serine-type carboxypeptidase activity (molecular function, GO:0004185)
- kex1 (Pheromone-processing carboxypeptidase kex1): enables, IDA PMID:22961905
- AO090103000026 (Carboxypeptidase): enables, IDA PMID:10427010

serine-type endopeptidase activity (molecular function, GO:0004252)
- alp1 (Alkaline protease 1): enables, IDA PMID:18226921
- aorO (Aorsin): enables, IMP PMID:12519073

signal peptidase activity (molecular function, GO:0009003)
- sec11 (Signal peptidase complex catalytic subunit sec11): enables, ISS

sterol 3-beta-glucosyltransferase activity (molecular function, GO:0016906)
- atg26 (Sterol 3-beta-glucosyltransferase): enables, ISS

succinate dehydrogenase (quinone) activity (molecular function, GO:0008177)
- AO090020000596 (DNA, SC020): enables, IDA PMID:18992352
- AO090010000505 (Succinate dehydrogenase [ubiquinone] iron-sulfur subunit, mitochondrial): enables, IDA PMID:18992352

superoxide dismutase activity (molecular function, GO:0004784)
- sodB (Superoxide dismutase [Mn], mitochondrial): enables, ISS
- sodC (Superoxide dismutase [Cu-Zn]): enables, ISS

tetraketide alpha-pyrone synthase activity (molecular function, GO:0090439)
- csyB: enables, IDA PMID:25564614

triacylglycerol lipase activity (molecular function, GO:0004806)
- AO090003001507: enables, IDA PMID:10930731

tripeptide aminopeptidase activity (molecular function, GO:0045148)
- AO090166000084 (tripeptidyl-peptidase II): enables, IDA PMID:22878738

tryptophan dimethylallyltransferase activity (molecular function, GO:0050364)
- AO090026000002 (Dimethylallyl tryptophan synthase): enables, IMP PMID:19877600

tyrosinase activity (molecular function, GO:0004503)
- melO (Tyrosinase): enables, IDA PMID:7893753; enables, IDA PMID:21687965
- AO090001000117 (tyrosinase): enables, IDA PMID:23053534; enables, IDA PMID:22213164; enables, IMP PMID:16233650

ubiquitin protein ligase activity (molecular function, GO:0061630)
- cyp8 (Peptidyl-prolyl cis-trans isomerase-like 2): enables, ISS

xylan 1,4-beta-xylosidase activity (molecular function, GO:0009044)
- xlnD (Exo-1,4-beta-xylosidase xlnD): enables, IDA PMID:9872754

zinc ion binding (molecular function, GO:0008270)
- cym1 (Presequence protease, mitochondrial): enables, ISS
- AO090011000940: enables, ISS

D-xylose catabolic process (biological process, GO:0042843)
- xdhA: acts upstream of or within, IC PMID:16233653

DNA catabolic process (biological process, GO:0006308)
- nucS: acts upstream of or within, IDA PMID:8597544; acts upstream of or within, IMP PMID:8597544

DNA recombination (biological process, GO:0006310)
- lig4: acts upstream of or within, IMP PMID:22286092

GABA shunt (biological process, GO:0006540)
- AO090103000342: involved in, IDA PMID:12596854

GMP biosynthetic process (biological process, GO:0006177)
- gua1: involved in, ISS

L-tryptophan catabolic process (biological process, GO:0006569)
- AO090020000618: acts upstream of or within, IDA PMID:21170645; acts upstream of or within, IDA PMID:22564706
- AO090003001248: acts upstream of or within, IDA PMID:21170645; acts upstream of or within, IDA PMID:22564706

Mo-molybdopterin cofactor biosynthetic process (biological process, GO:0006777)
- cnxH: involved in, ISS

N-acetylglucosamine catabolic process (biological process, GO:0006046)
- AO090005000639: acts upstream of or within, IDA PMID:12723619

N-glycan processing (biological process, GO:0006491)
- AO090003000057: acts upstream of or within, IMP PMID:22169093

arabinose metabolic process (biological process, GO:0019566)
- abfB: involved in, IDA PMID:16233386
- abfA: involved in, ISS

asexual sporulation resulting in formation of a cellular spore (biological process, GO:0043936)
- AO090113000079 (DNA, SC113): acts upstream of or within, IMP PMID:16857172
- atg8 (Autophagy-related protein 8): acts upstream of or within, IMP PMID:23658635
- atg4 (Probable cysteine protease atg4): involved in, IMP PMID:23658635

autophagosome assembly (biological process, GO:0000045)
- atg4: involved in, IMP PMID:21204928

autophagy (biological process, GO:0006914)
- atg13 (Autophagy-related protein 13): acts upstream of or within, IMP PMID:21204928
- atg8: acts upstream of or within, IMP PMID:16896216

canonical glycolysis (biological process, GO:0061621)
- pgiA: involved in, ISS

carbohydrate catabolic process (biological process, GO:0016052)
- amy1: acts upstream of or within, IGI with AspGD:ASPL0000325524, AspGD:ASPL0000350597 PMID:22878189; acts upstream of or within, IGI with AspGD:ASPL0000331558, AspGD:ASPL0000350597 PMID:22878189
- bglA (Probable beta-glucosidase A): acts upstream of or within, IDA PMID:18640601
- amy3: acts upstream of or within, IGI with AspGD:ASPL0000325524, AspGD:ASPL0000331558 PMID:22878189

carbohydrate metabolic process (biological process, GO:0005975)
- AO090038000425: acts upstream of or within, IDA PMID:26320404
- AO090003001511: acts upstream of or within, IDA PMID:25936960
- AO090103000127: acts upstream of or within, IDA PMID:25936960
- bglG: acts upstream of or within, IDA PMID:25936960

carbon catabolite repression of transcription (biological process, GO:0045013)
- creB: involved in, ISS
- creC (Probable catabolite repression protein creC): involved in, ISS

cellular response to ammonium ion (biological process, GO:0071242)
- AO090005000455 (Purine permease): acts upstream of or within, IDA PMID:16380079

cellular response to heat (biological process, GO:0034605)
- atfB (Basic leucine zipper (bZIP) transcription factor atfB): acts upstream of or within, IMP PMID:18448366

cellular response to hydrogen peroxide (biological process, GO:0070301)
- catB: acts upstream of or within, IMP PMID:16233832
- atfB: acts upstream of or within, IMP PMID:18448366
- AO090701000158: acts upstream of or within, IMP PMID:16233832

cellular response to nitrosative stress (biological process, GO:0071500)
- AO090011000202: acts upstream of or within, IMP PMID:20817113

cellular response to pH (biological process, GO:0071467)
- AO090120000469 (PH signal transduction protein PalH): acts upstream of or within, IMP PMID:20057127

conidiophore development (biological process, GO:0070787)
- AO090009000235 (Actin): acts upstream of or within, IMP PMID:10628858
